regulation of cholesterol biosynthetic process
Mus musculus, Gene Ontology annotations

Any process that modulates the frequency, rate or extent of the chemical reactions and pathways resulting in the formation of cholesterol.

Identifier: GO:0045540
Synonyms: regulation of cholesterol anabolism; regulation of cholesterol biosynthesis; regulation of cholesterol formation; regulation of cholesterol synthesis
Parent terms: is a regulation of cholesterol metabolic process; is a regulation of sterol biosynthetic process; is a regulation of alcohol biosynthetic process
Regulates: regulates cholesterol biosynthetic process
Child terms with annotated genes: negative regulation of cholesterol biosynthetic process (7); positive regulation of cholesterol biosynthetic process (25)
Aspect: biological process
Evidence codes: IEA electronic annotation; IMP mutant phenotype; ISO sequence orthology; ISS sequence or structural similarity

Genes annotated directly (10):
- Apob (apolipoprotein B): acts upstream of or within, IMP (regulates cholesterol biosynthetic process) PMID:16455790
- Aqp8 (aquaporin 8): involved in, ISS; ISO
- Chlsn (cholesin): acts upstream of or within, ISO
- Dhcr7 (7-dehydrocholesterol reductase): involved in, ISO
- Erlin1 (ER lipid raft associated 1): involved in, IEA; ISO
- Erlin2 (ER lipid raft associated 2): involved in, IEA; ISO
- Gpr146 (G protein-coupled receptor 146): involved in, IEA; ISO
- Lpcat3 (lysophosphatidylcholine acyltransferase 3): involved in, IMP PMID:29395055
- Pex2 (peroxisomal biogenesis factor 2): acts upstream of or within, IMP PMID:14673138
- Scap (SREBF chaperone): acts upstream of or within, IMP (regulates cholesterol biosynthetic process) PMID:16054043

Further genes annotated to more specific terms (25):
Paqr3, Scp2, Mbtps1, Srebf2, Marchf6, Mapk1, Fgf1, Kpnb1, Gnai1, Qki, Akt1, Npy1r, Mbtps2, Fdps, Idi2, Srebf1, Insig1, Abcg4, Pck1, Sec14l2, Insig2, Cyp7a1, Apoe, Abcg1, Prkaca
